Organism: Homo sapiens
Source: TFLink, small- and large-scale evidence (part 3 of 5)

Targets, continued:
IPMK, IPO11, IPO13, IPO4, IPO5, IPO7, IPO8, IPO9, IPPK, IQANK1, IQCB1, IQCC, IQCE, IQCF6, IQCH, IQCJ, IQCJ-SCHIP1, IQCK, IQCN, IQGAP1, IQGAP2, IQGAP3, IQSEC1, IQSEC3, IQUB,
IRAG2, IRAK1, IRAK1BP1, IRAK2, IRAK4, IREB2, IRF1, IRF2, IRF2BP1, IRF2BP2, IRF2BPL, IRF3, IRF4, IRF5, IRF6, IRF7, IRF8, IRF9, IRGQ, IRS1, IRS2, IRS4, IRX2, IRX2-DT, IRX3,
IRX4, IRX5, IRX6, ISCA1, ISCA2, ISCU, ISG15, ISG20, ISG20L2, ISL1, ISL2, ISLR2, ISM1, ISM2, ISOC1, ISOC2, IST1, ISX, ISY1, ISYNA1, ITCH, ITFG1, ITFG2, ITGA1, ITGA10,
ITGA11, ITGA2, ITGA3, ITGA4, ITGA5, ITGA6, ITGA7, ITGA8, ITGA9, ITGAD, ITGAE, ITGAL, ITGAM, ITGAV, ITGB1, ITGB1BP1, ITGB1BP2, ITGB2, ITGB3, ITGB3BP, ITGB4, ITGB5, ITGB7, ITGB8, ITIH1,
ITIH2, ITIH3, ITIH4, ITK, ITLN2, ITM2A, ITM2B, ITM2C, ITPA, ITPK1, ITPKA, ITPKB, ITPKC, ITPR1, ITPR2, ITPR3, ITPRID1, ITPRID2, ITPRIP, ITPRIPL1, ITPRIPL2, ITSN1, ITSN2, IVD, IVNS1ABP,
IWS1, IZUMO1, IZUMO1R, IZUMO2, IZUMO3, IZUMO4, JADE1, JADE2, JADE3, JAG1, JAG2, JAGN1, JAK1, JAK2, JAK3, JAKMIP1, JAKMIP2, JAM2, JAM3, JAML, JARID2, JAZF1, JCAD, JCHAIN, JDP2,
JKAMP, JMJD1C, JMJD4, JMJD6, JMJD7, JMJD8, JMY, JOSD1, JOSD2, JPH1, JPH2, JPH4, JPT1, JPT2, JRK, JRKL, JSRP1, JTB, JUN, JUNB, JUND, JUP, KAAG1, KALRN, KANK1,
KANK2, KANK3, KANK4, KANSL1, KANSL1L, KANSL2, KANSL3, KANTR, KARS1, KASH5, KAT14, KAT2A, KAT2B, KAT5, KAT6A, KAT6B, KAT7, KAT8, KATNA1, KATNAL1, KATNAL2, KATNB1, KATNBL1, KATNIP, KAZALD1,
KAZN, KBTBD11, KBTBD2, KBTBD3, KBTBD4, KBTBD6, KBTBD7, KBTBD8, KCMF1, KCNA1, KCNA2, KCNA3, KCNA4, KCNA6, KCNAB1, KCNAB2, KCNAB3, KCNB1, KCNB2, KCNC1, KCNC2, KCNC3, KCNC4, KCND1, KCND2,
KCND3, KCNE2, KCNE4, KCNE5, KCNF1, KCNG1, KCNG3, KCNH1, KCNH2, KCNH3, KCNH4, KCNH6, KCNH7, KCNH8, KCNIP1, KCNIP2, KCNIP3, KCNJ10, KCNJ11, KCNJ12, KCNJ14, KCNJ16, KCNJ2, KCNJ3, KCNJ4,
KCNJ5, KCNJ5-AS1, KCNJ6, KCNJ8, KCNK1, KCNK10, KCNK12, KCNK13, KCNK18, KCNK3, KCNK4, KCNK5, KCNK7, KCNK9, KCNMB2, KCNMB3, KCNMB4, KCNN1, KCNN2, KCNN3, KCNN4, KCNQ1, KCNQ2, KCNQ3, KCNQ5,
KCNS3, KCNT1, KCNT2, KCNV1, KCP, KCTD1, KCTD10, KCTD11, KCTD12, KCTD13, KCTD14, KCTD15, KCTD16, KCTD17, KCTD18, KCTD19, KCTD2, KCTD20, KCTD21, KCTD3, KCTD4, KCTD5, KCTD6, KCTD7, KCTD8,
KCTD9, KDELR1, KDELR2, KDELR3, KDF1, KDM1A, KDM1B, KDM2A, KDM2B, KDM3A, KDM3B, KDM4A, KDM4B, KDM4C, KDM4D, KDM5A, KDM5B, KDM5C, KDM5D, KDM6A, KDM6B, KDM7A, KDM8, KDR, KDSR,
KEAP1, KGD4, KHDC1, KHDC4, KHDRBS1, KHDRBS2, KHDRBS3, KHK, KHNYN, KHSRP, KIAA0040, KIAA0232, KIAA0319, KIAA0319L, KIAA0408, KIAA0513, KIAA0586, KIAA0753, KIAA0825, KIAA0930, KIAA1143, KIAA1191, KIAA1217, KIAA1328, KIAA1549,
KIAA1549L, KIAA1586, KIAA1614, KIAA1671, KIAA1958, KIAA2013, KICS2, KIDINS220, KIF11, KIF12, KIF13A, KIF13B, KIF14, KIF15, KIF16B, KIF17, KIF18A, KIF18B, KIF19, KIF1A, KIF1B, KIF1C, KIF20A, KIF20B, KIF21A,
KIF21B, KIF22, KIF23, KIF25, KIF26A, KIF26B, KIF27, KIF2A, KIF2C, KIF3A, KIF3B, KIF3C, KIF4B, KIF5A, KIF5B, KIF5C, KIF6, KIF7, KIF9, KIFAP3, KIFBP, KIFC1, KIFC2, KIFC3, KIN,
KIRREL1, KIRREL3, KISS1R, KIT, KITLG, KIZ, KLB, KLC1, KLC2, KLC4, KLF1, KLF10, KLF11, KLF13, KLF14, KLF15, KLF16, KLF17, KLF2, KLF3, KLF4, KLF5, KLF6, KLF7, KLF9,
KLHDC1, KLHDC10, KLHDC2, KLHDC3, KLHDC4, KLHDC7A, KLHDC8A, KLHDC8B, KLHDC9, KLHL10, KLHL11, KLHL12, KLHL13, KLHL14, KLHL15, KLHL17, KLHL18, KLHL2, KLHL20, KLHL21, KLHL22, KLHL23, KLHL24, KLHL25, KLHL26,
KLHL27, KLHL28, KLHL3, KLHL32, KLHL36, KLHL38, KLHL4, KLHL41, KLHL42, KLHL5, KLHL6, KLHL7, KLHL8, KLHL9, KLK1, KLK10, KLK13, KLK2, KLK3, KLK5, KLKB1, KLLN, KLRC2, KLRC3, KLRC4,
KLRC4-KLRK1, KLRG1, KLRG2, KLRK1, KMO, KMT2A, KMT2B, KMT2C, KMT2D, KMT2E, KMT5A, KMT5B, KMT5C, KNDC1, KNG1, KNL1, KNOP1, KNSTRN, KNTC1, KPNA1, KPNA2, KPNA3, KPNA4, KPNA5, KPNA6,
KPNA7, KPNB1, KPTN, KRABD2, KRABD3, KRABD4, KRABD5, KRAS, KRCC1, KREMEN1, KREMEN2, KRI1, KRIT1, KRR1, KRT10-AS1, KRT13, KRT15, KRT18, KRT19, KRT2, KRT23, KRT28, KRT36, KRT38, KRT4,
KRT6B, KRT7, KRT72, KRT79, KRT8, KRT80, KRT81, KRT83, KRT85, KRT86, KRTAP10-5, KRTAP10-7, KRTAP12-3, KRTAP13-2, KRTAP19-2, KRTAP20-4, KRTAP23-1, KRTAP25-1, KRTAP27-1, KRTAP3-1, KRTAP5-11, KRTAP5-5, KRTAP5-6, KRTAP5-7, KRTCAP2,
KRTCAP3, KRTDAP, KSR1, KSR2, KTI12, KTN1, KXD1, KYAT1, KYAT3, KYNU, L1TD1, L2HGDH, L3HYPDH, L3MBTL1, L3MBTL2, L3MBTL3, LACC1, LACTB, LACTB2, LAD1, LAG3, LAGE3, LAIR1, LAMA1, LAMA2,
LAMA3, LAMA4, LAMA5, LAMB1, LAMB2, LAMB3, LAMC1, LAMC2, LAMP1, LAMP3, LAMTOR1, LAMTOR2, LAMTOR3, LAMTOR4, LAMTOR5, LANCL1, LANCL2, LAP3, LAPTM4A, LAPTM4B, LAPTM5, LARGE1, LARGE2, LARP1, LARP1B,
LARP4, LARP4B, LARP6, LARP7, LARS1, LARS2, LAS1L, LASP1, LAT, LAT2, LATS1, LATS2, LAX1, LBH, LBHD1, LBHD2, LBR, LBX1, LBX2, LCA5, LCA5L, LCAT, LCE3A, LCE4A, LCK,
LCLAT1, LCMT1, LCMT2, LCN12, LCN15, LCN6, LCN8, LCNL1, LCOR, LCORL, LCP1, LCP2, LCT, LCTL, LDAF1, LDAH, LDB1, LDB2, LDB3, LDHA, LDHAL6B, LDHB, LDLR, LDLRAD3, LDLRAD4,
LDLRAP1, LDOC1, LEAP2, LECT2, LEF1, LEFTY1, LEKR1, LEMD1, LEMD2, LEMD3, LENG1, LENG8, LEO1, LEPR, LEPROT, LEPROTL1, LETM1, LETM2, LETMD1, LFNG, LGALS1, LGALS2, LGALS3, LGALS3BP, LGALS4,
LGALS8, LGALS9, LGALSL, LGI1, LGI3, LGI4, LGMN, LGR4, LGR5, LGR6, LHB, LHFPL1, LHFPL3, LHFPL4, LHFPL5, LHFPL6, LHFPL7, LHPP, LHX2, LHX3, LHX4, LHX5, LHX6, LHX8, LHX9,
LIAS, LIAT1, LIFR, LIG1, LIG3, LIG4, LILRA1, LILRA4, LILRA5, LILRB1, LILRB3, LILRB4, LIM2, LIMA1, LIMCH1, LIMD1, LIMD2, LIMK1, LIMK2, LIMS1, LIN28A, LIN28B, LIN37, LIN52, LIN54,
LIN7A, LIN7B, LIN7C, LIN9, LINC02694, LINC02898, LINC03040, LINC03042, LINGO1, LINS1, LIPA, LIPC, LIPE, LIPG, LIPH, LIPM, LIPT1, LIPT2, LITAF, LITAFD, LIX1, LIX1L, LLGL1, LLGL2, LLPH,
LMAN1, LMAN1L, LMAN2, LMAN2L, LMBR1, LMBR1L, LMBRD1, LMBRD2, LMCD1, LMF1, LMF2, LMLN, LMNA, LMNB1, LMNB2, LMNTD1, LMNTD2, LMO1, LMO2, LMO4, LMO7, LMO7DN, LMOD1, LMTK2, LMTK3,
LMX1B, LNP1, LNPEP, LNPK, LNX1, LNX2, LOC100505841, LOC102723971, LOC102724159, LOC102724560, LOC102724594, LOC112694756, LOC441493, LOC645967, LOC730098, LONP1, LONP2, LONRF1, LONRF2, LONRF3, LOX, LOXHD1, LOXL1, LOXL2, LOXL3,
LOXL4, LPAR1, LPAR2, LPAR5, LPAR6, LPCAT1, LPCAT2, LPCAT3, LPCAT4, LPGAT1, LPIN1, LPIN2, LPIN3, LPP, LPXN, LRAT, LRATD1, LRATD2, LRBA, LRCH1, LRCH2, LRCH3, LRCH4, LRFN2, LRFN3,
LRFN4, LRFN5, LRGUK, LRIF1, LRIG1, LRIG2, LRIG3, LRMDA, LRP1, LRP10, LRP11, LRP12, LRP2, LRP2BP, LRP3, LRP4, LRP5, LRP5L, LRP6, LRP8, LRPAP1, LRPPRC, LRR1, LRRC1, LRRC10B,
LRRC14, LRRC14B, LRRC17, LRRC2, LRRC20, LRRC23, LRRC24, LRRC25, LRRC26, LRRC27, LRRC28, LRRC3, LRRC31, LRRC32, LRRC34, LRRC36, LRRC37A, LRRC37A3, LRRC37B, LRRC3B, LRRC4, LRRC40, LRRC41, LRRC42, LRRC45,
LRRC46, LRRC47, LRRC49, LRRC4C, LRRC53, LRRC56, LRRC57, LRRC58, LRRC59, LRRC61, LRRC63, LRRC69, LRRC7, LRRC70, LRRC71, LRRC73, LRRC74B, LRRC75A, LRRC75B, LRRC8A, LRRC8B, LRRC8C, LRRC8D, LRRC8E, LRRC9,
LRRCC1, LRRD1, LRRFIP1, LRRFIP2, LRRIQ3, LRRK1, LRRK2, LRRN1, LRRN3, LRRTM2, LRRTM3, LRRTM4, LRSAM1, LRTM1, LRTOMT, LRWD1, LSAMP, LSG1, LSM1, LSM10, LSM11, LSM12, LSM14A, LSM14B, LSM2,
LSM3, LSM4, LSM5, LSM6, LSM7, LSM8, LSMEM1, LSP1, LSR, LSS, LST1, LTA4H, LTAP1, LTB, LTB4R, LTB4R2, LTBP1, LTBP2, LTBP3, LTBP4, LTBR, LTC4S, LTF, LTK, LTN1,
LTO1, LTV1, LUC7L, LUC7L2, LUC7L3, LUM, LURAP1, LURAP1L, LUZP1, LUZP2, LUZP6, LXN, LY6G5B, LY6G5C, LY6G6E, LY6K, LY75, LY86, LY9, LYAR, LYL1, LYN, LYNX1, LYNX1-SLURP2, LYPD5,
LYPD6, LYPD6B, LYPLA1, LYPLA2, LYPLAL1, LYRM1, LYRM2, LYRM4, LYRM7, LYRM9, LYSET, LYSMD1, LYSMD2, LYSMD3, LYSMD4, LYST, LYZ, LZIC, LZTFL1, LZTR1, LZTS1, LZTS2, LZTS3, M1AP, M6PR,
MAB21L1, MAB21L2, MAB21L3, MACC1, MACF1, MACIR, MACO1, MACROD1, MACROD2, MACROH2A1, MACROH2A2, MAD1L1, MAD2L1, MAD2L1BP, MAD2L2, MADCAM1, MADD, MAEA, MAEL, MAF, MAF1, MAFA, MAFB, MAFF, MAFG,
MAFK, MAG, MAGEC3, MAGED1, MAGED2, MAGEE1, MAGEF1, MAGEH1, MAGI1, MAGI2, MAGI3, MAGIX, MAGOH, MAGOHB, MAGT1, MAIP1, MAJIN, MAK, MAK16, MALL, MALSU1, MALT1, MAMDC2, MAMDC4, MAML1,
MAML2, MAML3, MAMLD1, MAMSTR, MAN1A1, MAN1A2, MAN1B1, MAN1C1, MAN2A1, MAN2A2, MAN2B1, MAN2B2, MAN2C1, MANBA, MANBAL, MANEA, MANEAL, MANF, MANSC1, MAOA, MAOB, MAP10, MAP1A, MAP1B, MAP1LC3A,
MAP1LC3B, MAP1LC3B2, MAP1LC3C, MAP1S, MAP2, MAP2K1, MAP2K2, MAP2K3, MAP2K4, MAP2K5, MAP2K6, MAP2K7, MAP3K1, MAP3K10, MAP3K11, MAP3K12, MAP3K13, MAP3K14, MAP3K15, MAP3K2, MAP3K20, MAP3K21, MAP3K3, MAP3K4, MAP3K5,
MAP3K6, MAP3K7, MAP3K7CL, MAP3K8, MAP3K9, MAP4, MAP4K1, MAP4K2, MAP4K3, MAP4K4, MAP4K5, MAP6, MAP6D1, MAP7, MAP7D1, MAP7D2, MAP7D3, MAP9, MAPDA, MAPK1, MAPK10, MAPK11, MAPK12, MAPK14, MAPK1IP1L,
MAPK3, MAPK6, MAPK7, MAPK8, MAPK8IP1, MAPK8IP2, MAPK8IP3, MAPK9, MAPKAP1, MAPKAPK2, MAPKAPK3, MAPKAPK5, MAPKBP1, MAPRE1, MAPRE2, MAPRE3, MAPT, MARCHF1, MARCHF10, MARCHF11, MARCHF2, MARCHF3, MARCHF4, MARCHF5, MARCHF6,
MARCHF7, MARCHF8, MARCHF9, MARCKS, MARCKSL1, MARCOL, MARF1, MARK1, MARK2, MARK3, MARK4, MARS1, MARS2, MARVELD1, MARVELD2, MARVELD3, MASP1, MASP2, MAST1, MAST2, MAST3, MAST4, MASTL, MAT1A, MAT2A,
MAT2B, MATCAP1, MATCAP2, MATK, MATN1, MATN2, MATN3, MATR3, MAU2, MAVS, MAX, MAZ, MB, MB21D2, MBD1, MBD2, MBD3, MBD3L1, MBD4, MBD5, MBD6, MBIP, MBL2, MBLAC1, MBLAC2,
MBNL1, MBNL2, MBNL3, MBOAT1, MBOAT2, MBOAT4, MBOAT7, MBP, MBTD1, MBTPS1, MBTPS2, MC3R, MC5R, MCAM, MCAT, MCC, MCCC1, MCCC2, MCEE, MCF2L, MCF2L2, MCFD2, MCHR1, MCIDAS, MCL1,
MCM10, MCM2, MCM3, MCM3AP, MCM4, MCM5, MCM6, MCM7, MCM8, MCM9, MCMBP, MCOLN1, MCOLN2, MCOLN3, MCPH1, MCRIP1, MCRIP2, MCRS1, MCTP1, MCTP2, MCTS1, MCU, MCUB, MCUR1, MDC1,
MDFI, MDFIC, MDGA1, MDGA2, MDH1, MDH1B, MDH2, MDK, MDM2, MDM4, MDN1, MDP1, MDS2, ME1, ME2, ME3, MEA1, MEAF6, MEAK7, MECOM, MECP2, MECR, MED1, MED10, MED11,
MED12, MED12L, MED13, MED13L, MED14, MED15, MED16, MED17, MED18, MED19, MED20, MED21, MED22, MED23, MED24, MED25, MED26, MED27, MED28, MED29, MED30, MED31, MED4, MED6, MED7,
MED8, MED9, MEF2A, MEF2B, MEF2C, MEF2D, MEGF10, MEGF11, MEGF6, MEGF8, MEGF9, MEI1, MEIG1, MEIOC, MEIOSIN, MEIS1, MEIS2, MELK, MELTF, MEMO1, MEN1, MEOX1, MEP1A, MEPCE, MERTK,
MESD, MESP1, MESP2, MEST, MET, METAP1, METAP1D, METAP2, METRN, METTL1, METTL13, METTL14, METTL15, METTL16, METTL17, METTL18, METTL21A, METTL22, METTL23, METTL24, METTL25, METTL25B, METTL26, METTL27, METTL2A,
METTL2B, METTL3, METTL4, METTL5, METTL6, METTL8, METTL9, MEX3A, MEX3B, MEX3C, MEX3D, MFAP1, MFAP3, MFAP3L, MFAP4, MFF, MFGE8, MFHAS1, MFN1, MFN2, MFNG, MFSD1, MFSD11, MFSD12, MFSD2A,
MFSD2B, MFSD6, MFSD6L, MFSD8, MGA, MGARP, MGAT1, MGAT2, MGAT3, MGAT4A, MGAT4B, MGAT4C, MGAT5, MGAT5B, MGLL, MGME1, MGMT, MGP, MGRN1, MGST1, MGST2, MGST3, MIA2, MIA3, MIB1,
MIB2, MICAL1, MICAL2, MICAL3, MICALL2, MICB, MICOS10, MICOS10-NBL1, MICOS13, MICU1, MICU2, MICU3, MID1, MID1IP1, MIDEAS, MIDN, MIEF1, MIEF2, MIEN1, MIER1, MIER2, MIER3, MIF, MIF4GD, MIGA1,
MIGA2, MIIP, MILR1, MIMS1, MIMS2, MINAR1, MINDY1, MINDY2, MINDY3, MINDY4, MINDY4B, MINK1, MINPP1, MIOS, MIP, MIPEP, MIPOL1, MIR1915HG, MIR9-1HG, MIS12, MIS18A, MIS18BP1, MISFA, MISO1, MISP3,
MITD1, MITF, MIX23, MIXL1, MKI67, MKKS, MKLN1, MKNK1, MKNK2, MKRN1, MKRN2, MKRN3, MKS1, MKX, MLEC, MLF1, MLF2, MLH1, MLH3, MLIP, MLKL, MLLT1, MLLT10, MLLT11, MLLT3,
MLLT6, MLNR, MLPH, MLST8, MLX, MLXIP, MLXIPL, MLYCD, MMAB, MMACHC, MMADHC, MMD, MME, MMEL1, MMGT1, MMP10, MMP11, MMP13, MMP15, MMP16, MMP17, MMP20, MMP23B, MMP24OS, MMP25,
MMP26, MMP7, MMRN1, MMRN2, MMS19, MMS22L, MMUT, MN1, MNAT1, MND1, MNDA, MNMIP1, MNS1, MNT, MNX1, MOAP1, MOB1A, MOB1B, MOB3A, MOB3B, MOB3C, MOB4, MOCOS, MOCS1, MOCS2,
MOCS3, MOGAT2, MOGAT3, MOGS, MOK, MON1A, MON1B, MON2, MORC2, MORC3, MORC4, MORF4L1, MORF4L2, MORN1, MORN2, MORN3, MORN4, MORN5, MOSMO, MOSPD1, MOSPD2, MOSPD3, MOV10, MOV10L1, MPC1,
MPC2, MPDU1, MPDZ, MPEG1, MPG, MPHOSPH10, MPHOSPH6, MPHOSPH8, MPHOSPH9, MPI, MPIG6B, MPLKIP, MPND, MPP1, MPP2, MPP3, MPP4, MPP7, MPPE1, MPRIP, MPST, MPV17, MPV17L2, MPZ, MPZL1,
MPZL2, MPZL3, MR1, MRAP2, MRAS, MRC2, MRE11, MREG, MRFAP1, MRFAP1L1, MRGBP, MRGPRF, MRGPRX3, MRGPRX4, MRI1, MRLN, MRM1, MRM2, MRM3, MRNIP, MRO, MROH1, MROH5, MROH6, MROH7,
MROH8, MROH9, MRPL1, MRPL10, MRPL11, MRPL12, MRPL13, MRPL14, MRPL15, MRPL16, MRPL17, MRPL18, MRPL19, MRPL2, MRPL20, MRPL21, MRPL22, MRPL24, MRPL27, MRPL28, MRPL3, MRPL30, MRPL32, MRPL33, MRPL34,
MRPL35, MRPL36, MRPL37, MRPL38, MRPL39, MRPL4, MRPL40, MRPL41, MRPL42, MRPL43, MRPL44, MRPL45, MRPL46, MRPL47, MRPL48, MRPL49, MRPL50, MRPL51, MRPL52, MRPL53, MRPL54, MRPL55, MRPL57, MRPL58, MRPL9,
MRPS10, MRPS11, MRPS12, MRPS14, MRPS15, MRPS16, MRPS17, MRPS18A, MRPS18B, MRPS18C, MRPS2, MRPS21, MRPS22, MRPS23, MRPS24, MRPS25, MRPS26, MRPS27, MRPS28, MRPS30, MRPS31, MRPS33, MRPS34, MRPS35, MRPS6,
MRPS7, MRPS9, MRRF, MRS2, MRTFA, MRTFB, MRTO4, MS4A1, MS4A14, MS4A15, MS4A5, MS4A6E, MS4A7, MS4A8, MSANTD2, MSANTD3, MSANTD4, MSC, MSH2, MSH3, MSH4, MSH5, MSH6, MSI1, MSI2,
MSL1, MSL2, MSL3, MSLN, MSMB, MSMO1, MSMP, MSN, MSR1, MSRA, MSRB1, MSRB2, MST1, MST1R, MSTO1, MSX1, MSX2, MT-CO1, MT-CO2, MT-ND1, MT-ND2, MT-ND4, MT-ND4L, MT-ND5, MT-ND6,
MT1A, MT1F, MT1X, MT2A, MTA1, MTA2, MTA3, MTAP, MTARC1, MTARC2, MTBP, MTCH1, MTCH2, MTCL1, MTCL2, MTCL3, MTCP1, MTDH, MTERF1, MTERF2, MTERF3, MTERF4, MTF1, MTF2, MTFMT,
MTFP1, MTFR1, MTFR1L, MTFR2, MTG1, MTG2, MTHFD1, MTHFD1L, MTHFD2, MTHFD2L, MTHFR, MTHFS, MTHFSD, MTIF2, MTIF3, MTLN, MTM1, MTMR1, MTMR10, MTMR11, MTMR12, MTMR14, MTMR2, MTMR3, MTMR4,
MTMR6, MTMR9, MTNAP1, MTNR1A, MTO1, MTOR, MTPAP, MTPN, MTR, MTRES1, MTREX, MTRF1, MTRF1L, MTRFR, MTRNR2L1, MTRNR2L8, MTRR, MTSS1, MTSS2, MTTP, MTURN, MTUS1, MTUS2, MTX1, MTX2,
MTX3, MUC1, MUC13, MUC15, MUC20, MUC3A, MUC4, MUC6, MUCL1, MUL1, MUS81, MUSK, MUTYH, MVB12A, MVB12B, MVD, MVK, MVP, MX1, MX2, MXD1, MXD3, MXD4, MXI1, MXRA7,
MXRA8, MYADM, MYADML2, MYB, MYBBP1A, MYBL1, MYBL2, MYBPC1, MYBPC2, MYBPHL, MYC, MYCBP, MYCBP2, MYCBPAP, MYCL, MYCN, MYD88, MYDGF, MYEF2, MYEOV, MYG1, MYH10, MYH15, MYH2, MYH7B,
MYH9, MYL11, MYL12A, MYL12B, MYL4, MYL5, MYL6, MYL6B, MYLIP, MYLK, MYLK3, MYLK4, MYNN, MYO10, MYO15A, MYO15B, MYO18A, MYO18B, MYO19, MYO1A, MYO1B, MYO1C, MYO1D, MYO1E, MYO1F,
MYO1G, MYO1H, MYO3A, MYO3B, MYO5A, MYO5B, MYO5C, MYO6, MYO7A, MYO7B, MYO9A, MYO9B, MYOCD, MYOF, MYOM1, MYOM2, MYOM3, MYORG, MYPN, MYPOP, MYRF, MYRFL, MYRIP, MYSM1, MYT1L,
MZB1, MZF1, MZT1, MZT2A, MZT2B, N4BP1, N4BP2, N4BP2L1, N4BP2L2, N4BP3, NAA10, NAA15, NAA16, NAA20, NAA25, NAA30, NAA35, NAA38, NAA40, NAA50, NAA60, NAA80, NAAA, NAALAD2, NAALADL2,
NAB1, NAB2, NABP1, NABP2, NACA, NACAD, NACC1, NACC2, NADK, NADK2, NADSYN1, NAE1, NAF1, NAGA, NAGK, NAGLU, NAGPA, NAGS, NAIF1, NALF1, NALF2, NAMPT, NANOGP8, NANOS1, NANOS3,
NANP, NANS, NAP1L1, NAP1L2, NAP1L4, NAPA, NAPB, NAPEPLD, NAPG, NAPRT, NAPSA, NARF, NARS1, NARS2, NASP, NAT1, NAT10, NAT16, NAT8, NAT9, NATD1, NAV1, NAV2, NAV3, NAXD,
NAXE, NBAS, NBDY, NBEA, NBEAL1, NBEAL2, NBL1, NBN, NBPF1, NBPF11, NBPF12, NBPF14, NBPF15, NBPF19, NBPF26, NBPF3, NBPF9, NBR1, NCALD, NCAM1, NCAM2, NCAPD2, NCAPD3, NCAPG, NCAPG2,
NCAPH, NCAPH2, NCBP1, NCBP2, NCBP2AS2, NCBP2L, NCBP3, NCDN, NCEH1, NCF2, NCF4, NCK1, NCK2, NCKAP1, NCKAP1L, NCKAP5, NCKAP5L, NCKIPSD, NCLN, NCMAP, NCOA1, NCOA2, NCOA3, NCOA4, NCOA5,
NCOA6, NCOA7, NCOR1, NCOR2, NCR3, NCR3LG1, NCS1, NCSTN, NDC1, NDC80, NDE1, NDEL1, NDFIP1, NDFIP2, NDN, NDOR1, NDRG1, NDRG2, NDRG3, NDRG4, NDST1, NDST2, NDST3, NDST4, NDUFA1,
NDUFA10, NDUFA11, NDUFA12, NDUFA13, NDUFA2, NDUFA3, NDUFA5, NDUFA6, NDUFA7, NDUFA8, NDUFA9, NDUFAB1, NDUFAF1, NDUFAF2, NDUFAF3, NDUFAF4, NDUFAF5, NDUFAF6, NDUFAF7, NDUFAF8, NDUFB1, NDUFB10, NDUFB11, NDUFB2, NDUFB3,
NDUFB4, NDUFB5, NDUFB6, NDUFB7, NDUFB8, NDUFB9, NDUFC1, NDUFC2, NDUFC2-KCTD14, NDUFS1, NDUFS2, NDUFS3, NDUFS4, NDUFS5, NDUFS6, NDUFS7, NDUFS8, NDUFV1, NDUFV2, NDUFV3, NEB, NEBL, NECAB2, NECAB3, NECAP1,
NECAP2, NECTIN1, NECTIN2, NEDD1, NEDD4, NEDD4L, NEDD8, NEDD8-MDP1, NEDD9, NEFH, NEFL, NEFM, NEGR1, NEIL1, NEIL2, NEIL3, NEK1, NEK10, NEK11, NEK2, NEK3, NEK4, NEK5, NEK6, NEK7,
NEK8, NEK9, NELFA, NELFB, NELFCD, NELFE, NELL1, NELL2, NEMF, NEMP1, NEMP2, NENF, NEO1, NES, NET1, NETO1, NETO2, NEU1, NEU3, NEU4, NEURL2, NEURL3, NEURL4, NEUROD4, NEUROG1,
NEUROG2, NEUROG3, NEXMIF, NEXN, NF1, NF2, NFAM1, NFASC, NFAT5, NFATC1, NFATC2, NFATC2IP, NFATC3, NFATC4, NFE2, NFE2L1, NFE2L2, NFE2L3, NFIA, NFIB, NFIC, NFIL3, NFIX, NFKB1, NFKB2,
NFKBIA, NFKBIB, NFKBID, NFKBIE, NFKBIL1, NFKBIZ, NFRKB, NFS1, NFU1, NFX1, NFXL1, NFYA, NFYB, NFYC, NGDN, NGEF, NGFR, NGLY1, NGRN, NHEJ1, NHERF1, NHERF2, NHLRC1, NHLRC2, NHLRC3,
NHP2, NHS, NHSL1, NHSL3, NIBAN1, NIBAN2, NIBAN3, NICN1, NID1, NID2, NIF3L1, NIFK, NIN, NINJ1, NINJ2, NINL, NIP7, NIPA1, NIPA2, NIPAL1, NIPAL2, NIPAL3, NIPAL4, NIPBL, NIPSNAP1,
NIPSNAP2, NIPSNAP3A, NIPSNAP3B, NISCH, NIT1, NIT2, NKAIN1, NKAIN2, NKAIN4, NKAP, NKAPD1, NKD1, NKD2, NKIRAS1, NKIRAS2, NKPD1, NKRF, NKTR, NKX1-2, NKX2-1, NKX2-2, NKX2-8, NKX3-1, NKX3-2, NKX6-1,
NKX6-2, NKX6-3, NLE1, NLGN1, NLGN2, NLGN4X, NLK, NLN, NLRC4, NLRC5, NLRP1, NLRP10, NLRP12, NLRP14, NLRP3, NLRP4, NLRX1, NMB, NMBR, NMD3, NME1, NME2, NME3, NME4, NME6,
NME7, NME9, NMI, NMNAT1, NMRAL1, NMRK1, NMT1, NMT2, NMU, NMUR1, NNAT, NNMT, NNT, NOA1, NOAZFP, NOB1, NOBOX, NOC2L, NOC3L, NOC4L, NOCT, NOD1, NOG, NOL10, NOL11,
NOL12, NOL3, NOL4, NOL4L, NOL6, NOL7, NOL8, NOL9, NOLC1, NOM1, NOMO1, NOMO2, NOMO3, NONO, NOP10, NOP14, NOP16, NOP2, NOP53, NOP56, NOP58, NOP9, NOPCHAP1, NOS1, NOS1AP,
NOS3, NOSIP, NOSTRIN, NOTCH1, NOTCH2, NOTCH2NLA, NOTCH3, NOTCH4, NOTO, NOTUM, NOVA1, NOVA2, NOX4, NOX5, NOXA1, NOXO1, NPAS1, NPAS2, NPAS3, NPAS4, NPAT, NPC1, NPC1L1, NPC2, NPDC1,
NPEPL1, NPEPPS, NPFF, NPHP1, NPHP3, NPHP4, NPHS1, NPIPA1, NPIPA7, NPIPA8, NPIPB2, NPIPB3, NPIPB5, NPIPB6, NPIPB9, NPL, NPLOC4, NPM1, NPM3, NPPA, NPPB, NPPC, NPR1, NPR2, NPR3,
NPRL2, NPRL3, NPTN, NPTX1, NPTX2, NPTXR, NPW, NPY1R, NPY2R, NQO1, NQO2, NR0B1, NR0B2, NR1D1, NR1D2, NR1H2, NR1H3, NR1I2, NR2C1, NR2C2, NR2C2AP, NR2E1, NR2F1, NR2F2, NR2F6,
NR3C1, NR3C2, NR4A1, NR4A2, NR4A3, NR5A2, NR6A1, NRARP, NRAS, NRBF2, NRBP1, NRBP2, NRCAM, NRDC, NRDE2, NREP, NRF1, NRG1, NRG2, NRG3, NRG4, NRGN, NRIP1, NRIP2, NRIP3,
NRL, NRM, NRN1, NRN1L, NRP1, NRP2, NRROS, NRSN2, NRTN, NRXN1, NRXN2, NRXN3, NSA2, NSD1, NSD2, NSD3, NSDHL, NSFL1C, NSG2, NSL1, NSMAF, NSMCE1, NSMCE2, NSMCE3, NSMCE4A,
NSMF, NSRP1, NSUN2, NSUN3, NSUN4, NSUN5, NSUN6, NSUN7, NT5C, NT5C2, NT5C3A, NT5DC1, NT5DC2, NT5DC3, NT5E, NT5M, NTAN1, NTAQ1, NTF3, NTHL1, NTM, NTMT1, NTMT2, NTN1, NTN3,
NTN4, NTNG1, NTNG2, NTPCR, NTRK1, NTRK2, NTRK3, NTS, NUAK2, NUB1, NUBP1, NUBP2, NUBPL, NUCB1, NUCB2, NUCKS1, NUCLEOLIN, NUDC, NUDCD1, NUDCD2, NUDCD3, NUDT1, NUDT10, NUDT13, NUDT14,
NUDT15, NUDT16, NUDT16L1, NUDT17, NUDT18, NUDT19, NUDT2, NUDT21, NUDT22, NUDT3, NUDT4, NUDT4B, NUDT5, NUDT6, NUDT7, NUDT8, NUDT9, NUF2, NUFIP1, NUFIP2, NUGGC, NUMA1, NUMB, NUMBL, NUP107,
NUP133, NUP153, NUP155, NUP160, NUP188, NUP205, NUP210, NUP210L, NUP214, NUP35, NUP37, NUP42, NUP43, NUP50, NUP54, NUP58, NUP62, NUP62CL, NUP85, NUP88, NUP93, NUP98, NUPR1, NUS1, NUSAP1,
NUTF2, NUTM1, NUTM2E, NVL, NWD1, NWD2, NXF1, NXN, NXNL2, NXPE1, NXPE2, NXPE3, NXPH1, NXPH2, NXPH3, NXPH4, NXT1, NXT2, NYAP1, NYNRIN, OAF, OARD1, OAS1, OAS2, OAS3,
OASL, OAT, OAZ1, OAZ2, OAZ3, OBI1, OBSCN-AS1, OBSL1, OCC1, OCEL1, OCIAD1, OCIAD2, OCLN, OCRL, ODAD1, ODAD3, ODAD4, ODC1, ODF2, ODF2L, ODR4, OFD1, OGA, OGDH, OGDHL,
OGFOD1, OGFOD2, OGFOD3, OGFR, OGFRL1, OGG1, OGN, OGT, OIP5, OLA1, OLFM1, OLFM2, OLFM3, OLFM4, OLFML2A, OLFML2B, OLFML3, OLIG1, OLIG2, OLIG3, OLR1, OMA1, OMG, ONECUT1, ONECUT2,
OOSP2, OPA1, OPA3, OPCML, OPHN1, OPLAH, OPN3, OPN4, OPRD1, OPRK1, OPRL1, OPRM1, OPTN, OR10J3, OR10J5, OR10K1, OR10Q1, OR13G1, OR1E1, OR2F1, OR2I1, OR2Z1, OR4K2, OR4X1, OR51D1,
OR5M1, OR5M11, OR6B2, OR9Q1, OR9Q2, ORAI1, ORAI2, ORAI3, ORC1, ORC2, ORC3, ORC4, ORC5, ORC6, ORM1, ORM2, ORMDL1, ORMDL2, ORMDL3, OS9, OSBP, OSBP2, OSBPL10, OSBPL11, OSBPL1A,
OSBPL2, OSBPL3, OSBPL5, OSBPL6, OSBPL7, OSBPL8, OSBPL9, OSCAR, OSCP1, OSER1, OSGEP, OSGEPL1, OSGIN1, OSGIN2, OSM, OSMR, OSR2, OST4, OSTC, OSTF1, OSTM1, OTOA, OTOF, OTOG, OTOL1,
OTOP2, OTOP3, OTOR, OTUB1, OTUB2, OTUD1, OTUD3, OTUD4, OTUD5, OTUD6B, OTUD7A, OTUD7B, OTULIN, OTULINL, OTX1, OTX2, OVCA2, OVGP1, OVOL2, OXA1L, OXCT1, OXLD1, OXNAD1, OXR1, OXSM,
OXSR1, OXT, OXTR, P2RX1, P2RX2, P2RX4, P2RX5, P2RX6, P2RX7, P2RY1, P2RY10, P2RY11, P2RY12, P2RY14, P2RY2, P2RY6, P2RY8, P3H1, P3H2, P3H3, P3H4, P4HA1, P4HA2, P4HA3, P4HB,
P4HTM, PA2G4, PAAF1, PAAT, PABIR1, PABIR2, PABIR3, PABPC1, PABPC1L, PABPC4, PABPC4L, PABPN1, PACC1, PACRG, PACRGL, PACS1, PACS2, PACSIN1, PACSIN2, PACSIN3, PADI1, PADI2, PADI4, PAF1, PAFAH1B1,
PAFAH1B2, PAFAH1B3, PAFAH2, PAG1, PAGR1, PAH, PAICS, PAIP1, PAIP2, PAIP2B, PAK1, PAK1IP1, PAK2, PAK4, PAK5, PAK6, PALB2, PALD1, PALLD, PALM, PALM2AKAP2, PALM3, PALMD, PALS1, PALS2,
PAM, PAM16, PAMR1, PAN2, PAN3, PANK1, PANK2, PANK3, PANK4, PANO1, PANX1, PANX2, PAOX, PAPLN, PAPOLA, PAPOLG, PAPPA, PAPSS1, PAPSS2, PAQR3, PAQR4, PAQR5, PAQR7, PAQR8, PAQR9,
PARD3, PARD3B, PARD6A, PARD6B, PARD6G, PARG, PARK7, PARL, PARM1, PARN, PARP1, PARP10, PARP11, PARP12, PARP14, PARP15, PARP16, PARP2, PARP3, PARP4, PARP6, PARP8, PARP9, PARPBP, PARS2,
PARVB, PARVG, PASK, PATE3, PATJ, PATL1, PATL2, PATZ1, PAWR, PAX1, PAX2, PAX5, PAX6, PAX7, PAXBP1, PAXIP1, PAXX, PBDC1, PBK, PBLD, PBRM1, PBX1, PBX2, PBX3, PBX4,
PBXIP1, PC, PCBD1, PCBD2, PCBP1, PCBP2, PCBP3, PCBP4, PCCA, PCCB, PCDH1, PCDH10, PCDH12, PCDH15, PCDH17, PCDH18, PCDH19, PCDH7, PCDH8, PCDH9, PCDHA10, PCDHA13, PCDHA4, PCDHA8, PCDHAC1,
PCDHAC2, PCDHB10, PCDHB11, PCDHB12, PCDHB13, PCDHB14, PCDHB16, PCDHB2, PCDHB3, PCDHB6, PCDHB7, PCDHB9, PCDHGA1, PCDHGA10, PCDHGA2, PCDHGA5, PCDHGB3, PCDHGB5, PCDHGB6, PCDHGB7, PCDHGC3, PCDHGC4, PCDHGC5, PCED1A, PCED1B,
PCF11, PCGF1, PCGF2, PCGF3, PCGF5, PCGF6, PCID2, PCIF1, PCK1, PCK2, PCLAF, PCLO, PCM1, PCMT1, PCMTD1, PCMTD2, PCNA, PCNP, PCNT, PCNX1, PCNX2, PCNX3, PCNX4, PCOLCE2, PCP4,
PCP4L1, PCSK1, PCSK2, PCSK4, PCSK5, PCSK6, PCSK7, PCSK9, PCTP, PCYOX1, PCYOX1L, PCYT1A, PCYT1B, PCYT2, PDAP1, PDCD1, PDCD10, PDCD11, PDCD2, PDCD2L, PDCD4, PDCD5, PDCD6, PDCD6IP, PDCD7,
PDCL, PDCL3, PDE10A, PDE11A, PDE12, PDE1B, PDE2A, PDE3A, PDE3B, PDE4A, PDE4B, PDE4C, PDE4D, PDE4DIP, PDE5A, PDE6B, PDE6D, PDE7A, PDE7B, PDE8A, PDE8B, PDE9A, PDF, PDGFA, PDGFB,
PDGFC, PDGFD, PDGFRA, PDGFRB, PDGFRL, PDHA1, PDHB, PDHX, PDIA2, PDIA3, PDIA4, PDIA5, PDIA6, PDIK1L, PDK1, PDK2, PDK3, PDK4, PDLIM1, PDLIM2, PDLIM3, PDLIM5, PDLIM7, PDP1, PDP2,
PDPK1, PDPN, PDPR, PDRG1, PDS5A, PDS5B, PDSS1, PDSS2, PDXDC1, PDXK, PDXP, PDYN, PDZD2, PDZD7, PDZD8, PDZD9, PDZK1, PDZK1IP1, PDZRN3, PEA15, PEAK1, PEAR1, PEBP1, PEBP4, PECAM1,
PECR, PEDS1, PEDS1-UBE2V1, PEF1, PEG10, PELI1, PELI2, PELI3, PELO, PELP1, PEMT, PENK, PEPD, PER1, PER2, PER3, PERP, PES1, PET100, PET117, PEX1, PEX10, PEX11A, PEX11B, PEX11G,
PEX12, PEX13, PEX14, PEX16, PEX19, PEX2, PEX26, PEX3, PEX39, PEX5, PEX5L, PEX6, PEX7, PF4, PFAS, PFDN1, PFDN2, PFDN4, PFDN5, PFDN6, PFKFB1, PFKFB2, PFKFB3, PFKFB4, PFKL,
PFKM, PFKP, PFN1, PFN2, PFN3, PFN4, PGAM1, PGAM4, PGAM5, PGAP1, PGAP2, PGAP3, PGAP4, PGAP6, PGBD1, PGBD2, PGBD3, PGBD4, PGBD5, PGC, PGCKA1, PGD, PGF, PGGHG, PGGT1B,
PGK1, PGLS, PGM1, PGM2, PGM2L1, PGM3, PGP, PGPEP1, PGPEP1L, PGRMC1, PGRMC2, PGS1, PHACTR1, PHACTR2, PHACTR4, PHAF1, PHAX, PHB1, PHB2, PHC1, PHC2, PHC3, PHETA1, PHF1, PHF10

Transcription factor: FOXP1 (forkhead box P1)
